microRNA set: Cxxc4
Species: Mus musculus
Database: miEAA, miRTarBase mature

microRNAs (2):
- mmu-miR-495-3p
- mmu-miR-1192
